# AKAP8 (A-kinase anchoring protein 8)

Organism: Homo sapiens
Source: ChEA3 tissue library, other lower GI
Content: genes co-expressed with the factor in samples of this tissue

Co-expressed genes (300):
STK25, SRRT, PTOV1, MBD6, ZC3H18, FASTK, RING1, CIRBP, RHOT2, CSNK1D, NXF1, CLASRP, LGALS3BP, CXXC1, NDUFV1, TMEM259, TAF1C, CDK10, PIGQ, SGSM3, UBTF, BAG6, ZNF276, FLOT1, CENPT,
STRN4, NADK, INO80E, CTDSP1, IRF3, PCED1A, GTPBP6, RGL2, BRAT1, AUP1, GIGYF1, FZR1, PPIB, OBSL1, CYTH2, EMC10, ACTR1B, PDHA1, TRAP1, INTS11, REXO1, MXD4, EVL, CD81, CLK2,
PABPN1, SCNN1D, SH2B1, U2AF2, SF3B2, ARFGAP1, KMT2B, STX4, RER1, SF1, ARHGAP33, GNL1, CDC37, CSNK1E, NSMF, KAT2A, ZFTRAF1, PPP2R1A, AP2M1, PRKCSH, BRF1, GDI1, PACS2, AP5Z1, SSBP4,
SPATA20, RPS11, TBC1D9B, TPI1, UCKL1, AGAP3, STARD3, ACAP3, MTG1, CFL1, ANAPC2, SLC35H1, TRAF7, THOP1, PRPF40B, TMEM94, PEX6, RXRB, MEN1, OGFR, QARS, RNF40, BTBD2, USF2, NPEPL1,
OTUD5, SNRNP70, ATN1, TAGLN2, BRD2, EIF4H, ZMIZ2, ARF1, SHFL, SIPA1, UBAC1, DENND4B, EIF5A, TPRA1, LMF2, TRIM28, EVI5L, MAEA, XPC, ATF6B, SMARCC2, SUPT5H, FHOD1, ATG4B, UBXN6,
GYS1, SYVN1, DCTN1, WDR6, DCTN2, CHERP, PSMD3, WIPI2, TRIP10, PRCC, MT-CO1, RPS3, MLF2, FKBP8, RPS25, UPF1, SGSH, PLEKHG5, MRFAP1, RNPS1, HDAC6, SCYL1, ZBTB48, OAZ1, PLA2G6,
PPP6R2, AGER, ILF3, ARHGDIA, PUF60, RPL12, SCRIB, PDLIM1, SAFB, BAX, POR, SMARCD2, GIT1, RP4-800G7.2, PTMS, PRPF6, PFKL, NCLN, HDAC1, MOB2, JTB, CST3, COASY, RANGAP1, TRMT2A,
NELFB, SERPINB6, UNC45A, TJAP1, LZTR1, PACSIN2, PTPN18, NUDCD3, WDR5, DHX30, PPP4C, C11orf68, GUK1, NELFCD, RASSF1, FAAP100, CORO1B, ATAD3B, RANBP3, PPIA, RPL7A, GGA1, ACADVL, SYMPK, SCRN2,
UBB, ATP6AP1, AAMP, RBCK1, RHOC, GNAI2, ARPC1A, EIF3B, AKR1A1, ADAM15, MYO1C, ROGDI, DNAJB2, PARP10, POLR2E, HNRNPAB, USP20, RPL27, SMPD4, DPH7, TLE5, UBA1, HDAC10, PEBP1, PPP1R12C,
CLPTM1, BOK, TUFM, GCDH, IP6K2, CTB-50L17.10, NDOR1, GAK, GNB2, PRPF19, BAP1, MBD3, PLXNB2, TPCN1, SEMA4C, RFNG, DNM2, RAB11B, SLC35A4, EIF3C, DCAF15, SIN3B, CD151, DHX16, TBCD,
ATXN7L3, TAFAZZIN, TMEM63B, SRP68, TSC2, IDH3B, SLC25A11, ACTR1A, ATG9A, MAP2K7, FPGS, ATP6V0D1, PSMC5, GPS1, ABHD17A, GSK3A, VPS39, PES1, GADD45G, NISCH, THEM6, SCAMP4, CDIPT, PRMT2, PTBP1,
GGT7, AC093838.4, PSMD2, SLC39A1, VARS2, HMG20B, RPL3, RPL27A, TBC1D17, OAF, P4HTM, PPP5C, SIGIRR, CTBP1, UQCRC1, STAT6, PNPLA7, PPP2R5D, OXA1L, PRR14, MAN1B1, PRDX2, TYK2, NAT9, SREBF1
